# oxidized purine DNA binding

Organism: Homo sapiens
Source: miEAA, miRPathDB GO Molecular function mature

microRNAs (3):
hsa-miR-193b-3p, hsa-miR-592, hsa-miR-615-3p
